Organism: Homo sapiens
Source: Enrichr library Jensen DISEASES
Set type: genes associated with a disease
Resource: http://diseases.jensenlab.org/

Genes (17):
- ACADL (acyl-CoA dehydrogenase long chain)
- ACADM (acyl-CoA dehydrogenase medium chain)
- ALDH4A1 (aldehyde dehydrogenase 4 family member A1)
- ASL (argininosuccinate lyase)
- ASPA (aspartoacylase)
- ASS1 (argininosuccinate synthase 1)
- CTH (cystathionine gamma-lyase)
- DESI2 (desumoylating isopeptidase 2)
- HMGCL (3-hydroxy-3-methylglutaryl-CoA lyase)
- MID1 (midline 1)
- MMD (monocyte to macrophage differentiation associated)
- NAGS (N-acetylglutamate synthase)
- OTC (ornithine transcarbamylase)
- PEX2 (peroxisomal biogenesis factor 2)
- SLC25A13 (solute carrier family 25 member 13)
- SLC25A15 (solute carrier family 25 member 15)
- SLC6A18 (solute carrier family 6 member 18)

Gene list: Argininosuccinic aciduria
